# RSK activation

Organism: Homo sapiens
Source: Harmonizome dataset Reactome Pathways 2024
Set type: pathway
Association: protein-pathway associations from curated pathways
Measurement: association by literature curation

Genes (7):
- RPS6KA3 (ribosomal protein S6 kinase A3)
- RPS6KA1 (ribosomal protein S6 kinase A1)
- MAPK1 (mitogen-activated protein kinase 1)
- MAPK3 (mitogen-activated protein kinase 3)
- RPS6KA2 (ribosomal protein S6 kinase A2)
- RPS6KA6 (ribosomal protein S6 kinase A6)
- PDPK1 (3-phosphoinositide dependent protein kinase 1)

Link: https://reactome.org/PathwayBrowser/#/R-HSA-444257
